# Stage I Endometrial Carcinoma

Organism: Homo sapiens
Source: DisGeNET, all sources
Class: Neoplastic Process

Score below 0.1, mostly text-mined (10):
- ERBB2 (erb-b2 receptor tyrosine kinase 2)
- BCL2 (BCL2 apoptosis regulator)
- MKI67 (marker of proliferation Ki-67)
- MLH1 (mutL homolog 1)
- MSH2 (mutS homolog 2)
- PGR (progesterone receptor)
- TP53 (tumor protein p53)
- MIB1 (MIB E3 ubiquitin protein ligase 1)
- AZIN2 (antizyme inhibitor 2)
- GADL1 (GAD like acidic amino acid decarboxylase 1)

UMLS: C0813147
